microRNA set: ACGCGCA
Species: Homo sapiens
Database: miEAA, miRBase Seed family mature

microRNAs (1):
hsa-miR-3939
